temporal pole, right, inferior aspect
Homo sapiens, Harmonizome dataset Allen Brain Atlas Adult Human Brain Tissue Gene Expression Profiles

Set type: tissue
Association: gene-tissue associations by differential expression of gene across tissues
Measurement: gene expression by microarray

High expression (632):
NAT14, KIF21B, ALPL, SPATC1L, P2RY6, DDX51, STIM1, ARL10, RASA4CP, LZTR1, ADGRB1, AP2S1, PLPBP, KCNK13, HTR3B, LYPD8, TWIST2, PITPNM3, CORO1A, RRP7BP, ADM5, DDX49, QTGAL, PPP1R26, TMEM59L,
NUMBL, COA7, MED16, MYO16, GRB2, EIF4G1, CCL28, TMEM132A, SLC39A3, ARL16, HTT, SLC29A4P1, YY1P2, TBCD, C3orf52, SPRN, CACNA1F, WIZ, NTNG2, CHLSN, FREM3, MRPL28, NOL4L, SPPL3, MCRIP1,
AREG, DNAL4, CRCP, COG1, AGBL1, SRR, LCMT1, ZDHHC16, NAA10, SPATA33, BYSL, TNFRSF11A, C8G, EXD1, LYZL4, PGAM5, EXD3, MAP1LC3A, PPIAL4A, VAC14, CCDC124, DBNL, SYT5, GOSR2, NIP7,
OLFML2B, KIF3A, PLD3, CTU2, CSPG4P2Y, EFNB2, STK25, LRFN3, NUBPL, TECPR1, ENO1, P2RX5, ACOT2, BABAM2, PTPRN, PID1, ZER1, CLBA1, PRKN, SELENOW, CCDC106, TTC9B, ADCK1, BAD, ACOT8,
YY1, GGA3, GSG1, AP3B2, DNPEP, TNFAIP1, USE1, ABCB8, ZSCAN18, KLK5, GPR160, GYPE, RNF123, TIPE1, TMSB10, DCDC2, PI4KAP2, BTBD2, PRKCD, DCAF7, ARHGAP35, CA5BP1, WNT7B, SMIM29, EPHA5,
LOC100132304, MIF, ADCK2, TSR3, SEMA4A, FADS3, C12orf43, RIC8A, AP2A1, FAM110C, SLC6A20, PSMB5, EXOSC5, CX3CL1, GGCX, RNF24, GTPBP6, ZNRF1, ABCA3, FLJ16124, SRM, BSG, OTUB2, EVL, HYAL3,
TNNT1, LIPH, TMEM205, ZMAT5, LOC131055, SEMA4F, NUDT2, PLXNA1, UBQLNL, PRTN3, LOC399815, NHP2, CHRNB1, LSM10, CD52, CDK10, ATP6V0C, TNR, NPTXR, SKAP2, AGRN, THRA, GLYR1, COP1, LOC126170,
WIPI2, DOC2A, DNAJC14, NOP16, MAPK3, MYLIP, RXRA, TUBB2A, GNB1L, DIO2, PSMB3, FOXRED2, ASCL2, PACS1, TPI1P2, CLTB, CERS4, SAMD1, FMNL1, SH2B3, GRIN3A, METTL6, CFD, RASL10A, NHLRC1,
KNCN, ARRDC1, NCAM1-AS1, COA8, GFUS, SH3GLB2, SPTBN2, EOLA1, CABYR, GYPB, PSME3, RHCG, GRINA, ATP5MC2, LRCOL1, BATF3, TARS2, ADTRP, FTCD, GATB, PXMP4, GNG3, YIPF3, CPNE6, TNNT3,
LCN15, TNFRSF4, KLHL23, PPIAP31, PNCK, GNB2, NEK2, PPM1G, SKIC2, M1AP, TIMM17B, TMEM39B, DCAF11, IGSF8, PLEKHJ1, NADK, TPTE2P3, TWIST1, FLAD1, PARVB, B4GALNT1, RAB3A, CD244, CCDC157, STOML1,
FBXW9, ERI3, R3HDM4, MEIS3, CCDC24, GJB5, MAT1A, NLE1, EPN1, MECR, POLR3A, PLXND1, WDR13, VPS4A, ARHGDIG, CRELD1, XPO5, LOC729313, UBL5, NUDT18, RILPL2, TMEM115, CNIH2, WDR24, GDAP1L1,
PGA3, POC1A, HTR1A, TRIM6, GPS2, LSM4, LINC00260, TMEM8B, RTL8A, CDK5, LRFN2, ACOX3, GID4, NDUFA11, BBLN, CACNG7, PLAC9, ERCC1, NPPA, MPV17L2, BCKDK, PNMT, NIPSNAP1, ATP6V0D1, FAM120A,
BFSP1, SAP130, VPS25, STK32C, IFT25, EXTL3, FOXK2, FGF22, TAF7L, CRIP2, BRF2, LOC440792, GPRIN1, SPIN1, AKIRIN2, RASAL1, THY1, CDK1, PRPF40B, ARPC5L, DGKA, PIK3R2, ZMYND19, GABBR2, SLC17A7,
LINC01114, IQCF3, BRK1, NKAIN2, NAA80, TLN2, MCHR2, CHST1, DNM1L, SFTA1P, NPHS1, MTX1, COASY, MPRIP, CTXN1, LOC645166, CDC6, IFT27, NIT2, XKR4, PGM2L1, LOC644172, BEX2, HMGA1, MED8,
ARK2C, TCAP, ZNF436, AP1M2, ARPC2, SLC22A9, SARS2, ZFAND2A, MTCH1, ATG7, SRRD, AURKAIP1, ARFIP2, HECTD3, SNAPC5, GPR137, ZBTB7C, YWHAB, TMEM53, RAPGEF4, FHL3, UBE2S, DDRGK1, GAS2L1, RGS12,
CCDC86, ABCC12, AP2M1, SGTA, MED27, TSPOAP1, NECAB2, LY6E, SPATS2, ZMYND8, SEPTIN8, DNPH1, HSF2BP, MEA1, ZFR, TOMM6, MAPK8IP2, TM7SF2, HSD11B1L, BACC1, MVD, CHMP6, PRRT1, SHANK1, DUSP13B,
MFSD12, FAM151B, MEDAG, PSMD8, TRAPPC1, GABRA3, VAMP2, SLC25A48, PITPNB, PPM1K, SLA, TRMT1, ESS2, PIN1P1, ANAPC15, POLR2E, RIPOR1, DLEU7, OCA2, CMTM8, CLPB, TSHZ2, CATSPERZ, DGCR6L, ADGRL1,
BARD1, GRAMD4, GRIK5, PAX8-AS1, ANKRD46, CHID1, CLIP3, FXYD6, MESP1, WNT10B, IL34, VTA1, GRIK3, TSPAN16, STARD3, PCDH20, SMG7, SH2D3C, UPP2, SPIC, CACNB3, SLC29A4, RMI2, GBA1LP, DNM1,
GET4, MRPL10, RNF7, CENPW, TCF25, GMFB, COMMD9, OTUB1, FIBP, CERS6, CRMP1, ROBO2, MIR7-3HG, RHEBL1, TMEM160, YWHAH, RGR, MMP17, AP1M1, RANGAP1, MAGED1, GPC1, PYDC2, TTYH1, BIN3,
NAV1, SHFL, KREMEN2, ATAD3A, CYP46A1, COL10A1, VWA2, NEURL1B, P2RY11, SYN2, UFC1, FZD8, BCAN, TFPT, PTPRA, C12orf42, DDOST, FKBP1B, ZNF497, ATG9A, BTRC, GUK1, UBE2D2, ADAMTS10, UNC13B,
GTF3C1, UCN, SEZ6L2, HSPBP1, DMAP1, ARHGEF28, PUF60, AHRR, SLC35B1, HRAS, CFAP157, SYT17, YKT6, EXOC3-AS1, CAPSL, PPIA, C2CD4C, ASH2L, PRKCG, KLK7, EMID1, EIF2AK4, FAM32A, PNMA8B, GRK6,
TTL, TRIB2, ADAM21, PRRG3, DLGAP4, CALM3, SSBP3, TMEM131, MYOM2, GDF1, PKD2L1, RAB27B, NPTX2, GOLGA3, OSR1, MDH2, KCNG1, FARP1, RUSC2, GPT2, RNF167, METAP1, CBX6, UBA1, EIPR1,
KRT86, HDGFL2, CIDECP1, ARL9, TMEM219, INKA2, SLC26A4-AS1, JAG2, SHISA4, HBQ1, MED24, FTH1, UTS2B, KIFBP, TNNI3, MORN3, RAP1GAP2, GMPPA, SLC68A1, CPLX3, TRAPPC5, TMEM121, PRRC2B, FAM89B, SLC22A10,
TOM1L1, FAM50A, GLRX5, RAD23A, PSMB6, PPP1R13B, LRRC73, YPEL1, EHBP1L1, GRIN1, CYRIA, LOC389332, RSPH9, ZNF628, SAP30BP, TEDC1, EPB41L4B, PHKG2, GIT1, KIAA0319L, SPC25, RAB22A, CSNK2A2, BTBD10, FBLN2,
NSFL1C, GLT8D2, TYRO3, PRR5-ARHGAP8, AP3M2, WDR7, FAHD2B, CEP83, CEP57L1, LRP3, FSCN1, B3GNT2, TMIE, PRY2, DENND6B, MANBAL, LMF1, OTUD7A, ASB1, DCSTAMP, NR2F1, TMEM130, WDR54, PLEKHA2, PPP1CA,
SLC25A18, ZC3H12B, NDUFA13, COMMD7, ATP5MF, AGPAT2, CCDC32

Low expression (930):
EIF5AL1, KRT78, ELMOD2, SMR3A, CYP11B1, TMPRSS2, ANKRD33, TAAR8, TFF2, GGT3P, CLIP4, FUT3, ALKBH1, LOC100132977, KRTAP2-1, FOXI3, TM6SF2, GPR142, AGBL3, CYP3A43, KIAA1143, KRTAP4-12, OR6M1, ADGRG5, ARHGAP27,
SPATA31J1, SCGB2A2, NPW, CHST4, LAX1, ZBTB42, CIMAP1A, CLCN1, ZACN, TFF3, C3orf22, NEUROG1, DEFB118, CKM, KLK14, MSI1, SLC10A3, DACT2, ADAM7, CALCA, BCDIN3D, OR52N2, KRTAP10-12, ROPN1B, STAC3,
AQP7P1, CLDN16, CCR5, CABP5, KRTAP12-3, LOC284648, UBE2DNL, ADAMDEC1, CCDC89, OR2M7, TRIM64EP, LCE2D, EFCAB12, MGA, LDHAL6A, NPAP1, LMAN1L, PCDHB19P, CLEC4M, KLK2, KRTAP9-4, CILP, HOXD8, CIMIP7, FHIP2B,
MTNR1A, PLA2G10, UFSP1, HYAL1, NPPB, GJA8, SLC4A5, HTR1B, TMEM95, DND1, C19orf25, HMGCS2, LYZL1, C21orf58, JADE3, LGALS14, MFRP, MDFI, ZNF813, CHMP4C, CD8B, LINC00852, KRTAP9-2, ADA2, ZNF225,
CWF19L2, NEK8, EPB41L4A-AS2, ZNF688, TBATA, JCHAIN, UMOD, TRPV6, NET1, TIMM21, LRIT2, CES1, RPL17P50, KLK3, SAMD10, LMOD1, ZNF812P, KRTAP13-4, FLJ37201, VTN, OR7G1, KLHL33, OR4F3, KRTAP10-9, LENG8,
PTCRA, CLCF1, ZBTB49, CCL24, PEAR1, LIN9, PCGF2, SLC23A3, SPATA25, TMX1, KRT3, KRTAP1-3, CABP4, KLF14, ATP5PDP3, OR6C74, NEU2, CCDC78, C11orf42, GALR3, LENEP, MFAP4, UEVLD, TRIM4, NKX2-5,
FIRRM, NYX, MYBL2, ZNF137P, PIP, LOC390760, IRF2, PHETA2, LOC388692, PLA2G4E, UTP15, LINC00334, MYMK, LOC100129104, GDF15, TUT1, ZBTB1, APCS, TBC1D2B, AQP2, CD300LB, IGFL3, COX6B2, KRTAP10-5, ZNF474,
ARFIP1, GPX5, KRTAP13-1, KRTAP4-11, LCE6A, TMPRSS7, AOC3, TMEM88, IL27, SAV1, PCDHB1, NAGLU, HMHB1, LOC728100, FLYWCH2, LACTBL1, SLC35G3, EPM2A, HLA-DQB2, SLC18A1, ACKR4, ERAS, NACA4P, WRN, AGBL2,
CD3D, LRCH4, SYCE2, COX4I2, LRRC37A16P, NCR2, SLC52A3, TAL1, BTBD18, LINC00475, IFNA4, SPRR2C, KCNK15, TRIM74, ALPG, ESRP2, ANKRD40CL, MUC2, TNMD, CCL25, FAM157A, SFXN2, KRTAP4-1, SLC67A2, DNAJB7,
FAM163A, KRT15, ADAMTSL4, OR5V1, LTB4R, MYOG, RBM41, BEST4, LOXHD1, MYO3A, TCL6, RUFY3, R3HDML, MIRLET7BHG, PTPN22, NHERF2, FPR2, CCDC178, KRTAP9-8, RAMP2, TNF, EEF1A1P32, PSORS1C2, BUD13, NAALADL2,
USP54, USP30-AS1, DPEP1, IL6, ZNF446, ZNF155, TTC36, CCDC15, LINC02249, NLRP9, SOX17, SHLD2, SPOCK2, OSTCP1, ISM2, RPL24, TEDAR, PAQR5, FOXR1, CNTLN, BLZF1, S1PR3, PROKR1, GAFA1, TTLL9,
LOC284926, ZBTB7C-AS2, RARA, CCL21, GLB1, LHX8, SEC14L4, SLC34A3, H3C7, HFM1, SAXO6, ULBP1, HNRNPA1P35, PPP1R3B, TNXB, ZNF600, RAB42, ZNF99, UBE2E1, CPS1-IT1, PATE3, CLDN7, CEBPZ, PPBP, PRMT3,
FBXL14, FBRS, SMTNL1, NPY4R, LINC00626, SIX6, GNRH2, OR10H2, MBD3L3, C9orf50, SLC5A12, SLC6A3, RORC, MAFG-AS1, PLCXD2, TAAR5, CDA, SPATA2L, CALHM3, TAS2R43, CHIA, SMCR8, PDCD1, MRGPRX4, ISX,
RIPK3, FBXO43, PTF1A, F11R, CCDC40, THAP10, ANKRD22, FOXB1, UPK2, CPA4, OR2Z1, ARHGAP27P1, OR2A14, KRTAP5-8, GZMM, NLRC5, KCNK5, PLK4, SLC10A7, CYP4B1, KRTAP5-7, ZNF791, COL6A3, CYP17A1, PRSS56,
RNF222, NRIP2, HNF1A-AS1, KRTAP5-2, TBXT, ITIH1, OXER1, LOC100286895, HOXD9, OR6T1, OR2AG2, CSH1, PHF5A, LINC01061, LCE1C, LOC644794, ALKAL1, INHBC, ZNF486, HLA-K, LOC440570, IVL, KLHL21, ATP8B3, HBP1,
WDR49, MUC12, TNFAIP8, IBA57, DEFB115, OR2A1, S1PR2, OR8S1, KRTAP10-8, TLX3, DEFB4A, GIPR, INHBE, GPSM3, ACP3, C20orf144, UBOX5, CD2AP, DCAF8L2, RETNLB, OR2AT4, TIGD1, STGC3, GLB1L2, WFDC12,
KCNG4, MIMS2, AVP, MCCD1, DIRC1, WDR81, B3GNT8, DUT, SYT2, CTBP1-DT, SPPL2C, LOC340085, ITPRIP, FAT2, OR2W5, ZNF205, CASP4, FLJ43681, PABPC3, MYLK3, NLRC3, ASB4, SPINK7, TSNARE1, KRTAP2-3,
DEFB123, SLC5A10, CLDN19, SLC16A4, MFSD6L, SPNS2, LOC100128843, USP45, ASF1B, LYSET, CD300LD-AS1, ZNF625, RCOR3, LINC01002, ZSWIM8, THSD4, TMEM174, CASP2, ACR, ACADSB, PANX3, OR9A2, PTGER2, TSPO2, KLHDC10,
LINC00608, GORASP1, SUZ12, C2orf42, IPO4, LOC646127, ADH1C, FAM138F, C9orf163, SIX3, CD1B, RASGRP4, ADAM6, LOC389834, GLTPD2, OR1J4, RNASE13, RIOK1, F9, CHD2, PCDHB3, STARD8, HNRNPF, SENP6, NAT1,
FRMPD3, TRIM42, TFPI2, STMP1, ZNF362, TFAMP1, OR10V1, AQP8, SRSF6, CEACAM19, KRTAP5-9, GOLGA8O, OTOP2, FAM133B, TAP2, MAS1L, CCDC70, SMCR5, EXOC3L2, LPXN, SEPHS1, PKN2, BEND3P3, CATSPER4, SPRR2E,
OR10A2, VSIG2, DSTNP3, LOC400553, TAAR2, SCGB1A1, TSPAN11, LOC339059, PWAR5, ABCG8, ADAMTSL4-AS1, GCM1, APOL1, ZNF273, DUS1L, ZNF705A, WASHC4, TSPAN1, C1orf226, LOC100131582, ACP4, CCDC97, IL1R1, NXF3, VPREB3,
ZNF496, CCT6A2P, TARM1, FAM215A, ASTN2, RGS13, TOGARAM2, LOC439951, LINC00304, TMEM151B, SENP7, DCST2, LOC493754, CAPN8, DPT, ZIC1, NDUFB4, SLC67A1-AS, TFF1, MIR205HG, CARINH, ZDHHC2, KLK9, RTTN, BPIFB2,
FCRL5, PTPN12, CBR4, AADACL3, EGFL8, PIGU, IGF2-AS, SOCS6, FZD7, GPHA2, CHMP5, SFN, SLC16A5, NPBWR1, OR6K2, ZNF431, TPT1P8, HAAO, SLC25A53, PPCDC, WDR93, OR2W3, ZNF595, OR8H2, TMEM114,
HOXB-AS3, PLG, ITGB3BP, SCRT2, OR51S1, OR5A1, ELN, LRRC15, BMS1P1, FIMP1, VSIG10L, SLC17A4, BAGE, PNP, OR52B6, CLN5, APOA4, DUSP15, DDX3X, ATAD3C, ZNF43, ZXDB, METTL4, WFDC3, NFKBIZ,
ICOSLG, ASB16, SERPINA6, PLEK, SLC22A20P, KRTAP10-3, HLA-DPB2, MYRF-AS1, PXN, PHC1, RRH, LOC728470, ZNF687, ZNF181, ASB16-AS1, OR13C5, LOC100132644, TTLL8, NFYC-AS1, TNFRSF8, TEAD3, CD46, RSRC2, KIF20A, MGST2,
WFDC10A, IZUMO2, LCE3E, GJA9, KISS1, NOP56P2, RPL13AP17, TSGA10IP, PRSS36, EEF1A1P9, CREBRF, FBXL19-AS1, GAPDHS, NMUR1, MAMSTR, H6PD, HERPUD1, EOLA1-DT, MAPT-AS1, ZNF107, GPR119, ZNF707, OR2M3, TCAF2, IL9R,
ZNF580, KCNK7, AP4E1, LOC148709, ZNF341, PPBPP1, OTOF, GDNF, AKR1B10P1, DNAJC9, ZNF146, H3C12, SMIM3, KYNU, DYNLRB2, TMEM179, HSPC081, ZNF283, CCL15, CFC1, OR10P1, TRPM5, ABCA10, CFAP161, TROAP,
OLMALINC, PCDHGA7, LINC00687, ZNF2, USP27X-DT, NBPF22P, HNF1B, ZIC2, ROPN1, MAK16, FBN3, GNRH1, ACBD4, WFDC21P, UGT2A1, CDC45, XYLT2, MIXL1, ZIC4, CTDSP1, KIAA1958, NEK9, FBXL19, SLC5A2, HNRNPA1P12,
TUG1, ZP2, DRC3, WAPL, LOC149351, ALX3, PMS1, SPAG1, NMBR, CCL18, SLCO6A1, ZNF117, IFNLR1, DLL4, S100A5, NAP1L1, FBXO5, LINC01278, FREY1, IL17RE, PDPN, ZNF548, MAB21L3, MORF4, TPRKB,
SCGB1C1, SLAMF9, TPSG1, ARHGEF39, SPINT3, NFYB, NHLRC4, MRRF, TRPC3, UHRF1, LBX2-AS1, SHE, KCNJ13, ZNF582, OPN1MW, MS4A6A, TRMT61B, PCMTD2, PHC3, FRAT2, ARL6IP6, OR14C36, CEACAM20, ST13, MTERF3,
GIN1, ADGRD2, CDX1, TP53TG3, GTF3C4, KRTAP6-1, PCMTD1, SMAGP, WFDC10B, KCNRG, HOXC4, NME3, BCORL1, GPR150, LINC01191, DEFB129, ZNF714, XIST, TAS2R1, LOC729839, LPIN3, LSR, ZNF652, MCRIP2, PATL1,
LCE1E, POM121L12, SPRR3, FOXJ1, KLRA1P, TRIM35, TAS2R50, PIH1D2, NSA2, GFRA3, OR5K3, FLT4, KRT81, SORBS3, BAGE3, GFI1B, SLAMF8, VCF2, NUDT12, BLOC1S5, TMEM278, PAX4, ADARB2-AS1, ODR4, GLYAT,
CSNK1A1L, OR4D2, SLC10A5, CDADC1, CTRC, CAPZA2, CCDC126, TMEM82, POLR2M, CTSZ, LINC01554, HPX-2, TRGV5, NXT1, LYPD3, ZNF322P1, SIGLEC6, HLA-DOB, HLA-G, SPACA3, TFR2, SUN5, ZNF962P, OR7E5P, C22orf46P,
ZNF56P, TNFRSF10C, SMARCAD1, KAAG1, SCTR, DARS2, TEX44, DLX3, OR2T1, AURKB, LINC00597, IPO5P1, MON1B, LAMA4, BTN2A1, SERPINB9, FBXL9P, LCN6, F7, MID2, SIGLEC5, PHF6, CDK5RAP2, SMC5, ZNF730,
C22orf31, CCDC61, RFX7, TMEM51, TTR, UPB1, DLK1, HSPB2, TMEM231, MOS, LOC441455, GYPC, IFNL2, KIF2C, CHAD, GRB7, CEP120, MEIS3P1, HHLA2, LILRA6, OR1E2, C18ORF21, GOLGA4, P2RY4, RARG,
CEP135, KIAA1586, RCC2, OSR2, CT55, LARGE2, DKFZP434F142, TFDP3, OR2M2, BICRA, ACRBP, GTPBP10, MYEOV, LRRC26, OR2T33, LOC730183, PRRX2, HNRNPK, WDR38, ZAN, UNC13D, LOC100288788, OR2C1, H3-4, CMYA5,
H2AC1, SFT2D3, PRSS21, SNHG14, PCDHGB7, CAPRIN1, LINC00602, RRN3P2, AANAT, LINC02897, SPATA32, ZDHHC1, RPP25L, SH2D6, MRGPRF, SUPT20HL1, LY9, MSL2, ZNF227, PP14571, TTLL2, ABI3, IL15RA, CRCT1, C6orf15,
HAUS4, ZCCHC9, RPL3L, GPR139, FGF3
